Organism: Aspergillus nidulans FGSC A4
Source: Gene Ontology annotations
Aspect: biological process
Evidence codes: IEA electronic annotation

Genes annotated directly: involved in, IEA (4):
- ANIA_06898 (ESCRT-III subunit protein DID4)
- ANIA_06920 (ESCRT-III subunit protein VPS24)
- ANIA_07106 (ESCRT-II subunit protein SNF8)
- snf7

GO term: ATP export
The directed movement of ATP out of a cell or organelle.
Identifier: GO:1904669
Parent terms: is a ATP transport
